Organism: Homo sapiens
Source: GenCC gene-disease validity submissions

Genes (1):
- ATP8A2 (ATPase phospholipid transporting 8A2): strong (autosomal recessive, Labcorp Genetics (formerly Invitae)) PMID:20683487 PMID:22892528; strong (autosomal recessive, G2P) PMID:22892528 PMID:30012219; strong (autosomal recessive, PanelApp Australia) PMID:22892528 PMID:31612321

Disease: cerebellar ataxia, impaired intellectual development, and dysequilibrium syndrome 4
Identifier: MONDO:0014104
